Organism: Homo sapiens
Source: RegNetwork

Targets (2):
EGR1, SRF

Regulator: NKX2-3 (NK2 homeobox 3)
